Organism: Gallus gallus
Source: Gene Ontology annotations
Aspect: biological process
Evidence codes: IEA electronic annotation

Genes annotated directly (3):
- CD81 (CD81 molecule): involved in, IEA
- CD9 (CD9 molecule): involved in, IEA
- CSF1R (colony stimulating factor 1 receptor): involved in, IEA

Further genes annotated to more specific terms (10):
- TREM2 (triggering receptor expressed on myeloid cells 2)
- MSTN (myostatin)
- PTK2B (protein tyrosine kinase 2 beta)
- MIF
- C5 (complement component 5)
- MTUS1 (microtubule associated tumor suppressor 1)
- P2RY12 (purinergic receptor P2Y12)
- TRPV4 (transient receptor potential cation channel subfamily V member 4)
- STAP1 (signal transducing adaptor family member 1)
- CMKLR1 (chemerin chemokine-like receptor 1)

GO term: regulation of macrophage migration
Any process that modulates the frequency, rate or extent of macrophage migration.
Identifier: GO:1905521
Parent terms: is a regulation of mononuclear cell migration
Regulates: regulates macrophage migration
Child terms with annotated genes: regulation of macrophage chemotaxis (8); regulation of microglial cell migration (3); negative regulation of macrophage migration (3); positive regulation of macrophage migration (4)
